microRNA set: GO0010506 regulation of autophagy
Species: Homo sapiens
Database: miEAA, miRWalk GO mature

microRNAs (43):
- hsa-let-7b-5p
- hsa-miR-1-3p
- hsa-miR-100-5p
- hsa-miR-103a-3p
- hsa-miR-107
- hsa-miR-122-5p
- hsa-miR-124-3p
- hsa-miR-125b-5p
- hsa-miR-133b
- hsa-miR-140-3p
- hsa-miR-149-5p
- hsa-miR-155-5p
- hsa-miR-16-5p
- hsa-miR-17-5p
- hsa-miR-181b-5p
- hsa-miR-182-5p
- hsa-miR-186-5p
- hsa-miR-193b-3p
- hsa-miR-19b-3p
- hsa-miR-203a-3p
- hsa-miR-20a-5p
- hsa-miR-210-3p
- hsa-miR-214-3p
- hsa-miR-22-3p
- hsa-miR-24-3p
- hsa-miR-25-3p
- hsa-miR-26b-5p
- hsa-miR-296-3p
- hsa-miR-29a-3p
- hsa-miR-30a-5p
- hsa-miR-320a-3p
- hsa-miR-335-5p
- hsa-miR-342-3p
- hsa-miR-34c-5p
- hsa-miR-375-3p
- hsa-miR-423-5p
- hsa-miR-455-3p
- hsa-miR-484
- hsa-miR-652-3p
- hsa-miR-92a-3p
- hsa-miR-92b-3p
- hsa-miR-93-5p
- hsa-miR-98-5p
